microRNA: gga-miR-122b-3p
Species: Gallus gallus
Database: miRDB v6.0
Method: targets predicted by MirTarget, scored from 50 to 100; a score above 80 is most likely real

Predicted targets, score 80 to 90 (66):
ACAP3 ACTR8 ARK2N ARVCF ASXL1 BANP BOD1 BRMS1L CARMIL1 CBX4 CCAR1 CCNI2 CEP43 COQ6 CPEB2 ENS-3 FAT1 FRRS1L GFER GPR12 GPR137C GTPBP6 H3-3B HACD4 HID1
HIPK3 HPRT1 HPS5 INSIG1 KAT6A KCND2 KIAA1217 KRR1 LBR LSS MAP3K1 NCALD NDST1 NELL1 NEXMIF NTNG1 PDCD10 PEX13 PITPNC1 PLPP4 PLXNC1 PRKG1 PRPS1L1 PTCHD3 PWP1
REEP3 RXRA SAMD8 SERINC5 SNX9 SSR1 TBC1D8B TMEM161B TMSB15B TSPAN17 UGGT2 UVRAG WDFY1 XIRP1 ZBTB20 ZNF639

Predicted targets, score 90 to 100 (23):
AMD1, CDC6, CDK8, DCDC2, EHF, FAM169A, FRMD3, GRIA2, LAMP1, MAP2K4, PPP6R3, PRL, RC3H1, RRM2, RUNX1T1, SP4, SS18L1, STRN, TSC22D2, TTC3, UBE2L3, UBE4B, WDCP

Transcript models since retired from RefSeq, score 80 or more (61):
- XM_015292566
- XM_015292565
- XM_004935549
- XM_015283627
- XM_015281161
- XM_015287200
- XM_004939343
- XM_015290538
- XM_015290536
- XM_015284053
- XM_015290537
- XM_416948
- XM_015287202
- XM_015295979
- XM_015290535
- XM_015295973
- XM_015295982
- XM_004935990
- XM_015282771
- XM_015290539
- XM_015287207
- XM_015285562
- XM_015284224
- XM_015282776
- XM_015281171
- XM_015282030
- XM_015275946
- XM_015297204
- XM_015282770
- XM_015275131
- XM_015295976
- XM_015282028
- XM_004937316
- XM_015278708
- XM_015286243
- XM_015292562
- XM_015294823
- XM_420680
- XM_015292564
- XM_015284051
- XM_015285561
- XM_015292561
- XM_015290540
- XM_015286236
- XM_015283220
- XM_015285564
- XM_004946457
- XM_015290534
- XM_015279789
- XM_015284226
- XM_015285563
- XM_015284222
- XM_015281155
- XM_015284223
- XM_015286240
- XM_015292563
- XM_015282033
- XM_004935662
- XM_004947452
- XM_015290532
- XM_015290541
